Organism: Xenopus laevis
Source: Gene Ontology annotations
Aspect: biological process
Evidence codes: IEA electronic annotation

Genes annotated directly (2):
- kpna2.S (karyopherin alpha-2 subunit like S homeolog): acts upstream of or within, IEA
- kpna2.L (karyopherin alpha-2 subunit like L homeolog): acts upstream of or within, IEA

GO term: entry of viral genome into host nucleus through nuclear pore complex via importin
Viral penetration into the host nucleus where the viral genome passes through the nuclear pore complex (NPC) using the cellular importin transport machinery.
Identifier: GO:0075506
Synonyms: entry of viral genome into host nucleus via cellular importin transport through the nuclear pore complex
Parent terms: is a viral penetration into host nucleus
